Splat_394, allen brain
Homo sapiens, Human Reference Atlas ASCT+B tables

Located in: pons
Organ: allen brain
References: Siletti, Kimberly et al. 2022. "Transcriptomic diversity of cell types across the adult human brain." bioRxiv. https://doi.org/10.1101/2022.10.12.511898; https://doi.org/10.1101/2022.10.12.511898

Gene markers (3):
NPNT, LINC01798, LHX9
